Organism: Rattus norvegicus
Source: Alliance of Genome Resources disease annotations
Evidence codes: IEA electronic annotation

Associated genes (3):
- Aqp4 (aquaporin 4): implicated via orthology, IEA based on AQP4 (Hsa)
- Gprc5b (G protein-coupled receptor, class C, group 5, member B): implicated via orthology, IEA based on GPRC5B (Hsa)
- Hepacam (hepatic and glial cell adhesion molecule): implicated via orthology, IEA based on Hepacam (Mmu)

Further genes annotated to more specific terms (1):
Mlc1

Disease: megalencephalic leukoencephalopathy with subcortical cysts
A leukodystorphy characterized by infantile-onset macrocephaly, often with mild neurologic signs at presentation (such as mild motor delay), which worse with time, leading to poor ambulation, falls, ataxia, spasticity, increasing seizures and cognitive decline.
Identifier: DOID:0080315
Synonyms: infantile leukoencephalopathy and megalencephaly; leukoencephalopathy with swelling and a discrepantly mild course; leukoencephalopathy with swelling and cysts; LVM; megalencephalic leukodystrophy megalencephaly-cystic leukodystorphy syndrome; megalencephaly-cystic leukodystrophy
Parent terms: is a leukodystrophy; is a Cysts; is a Hereditary Central Nervous System Demyelinating Diseases
Child terms with annotated genes: megalencephalic leukoencephalopathy with subcortical cysts 1 (1); megalencephalic leukoencephalopathy with subcortical cysts 2B (1); megalencephalic leukoencephalopathy with subcortical cysts 2A (1)
